Endothelial_cell
Homo sapiens, Enrichr library Jensen TISSUES

Set type: genes or proteins expressed in a tissue or cell type
Resource: http://tissues.jensenlab.org/

Genes (55):
FLNB, APOL2, APOL3, IL33, IDS, NOD1, SCFD2, TACC2, ZNF211, MMRN1, IRAK2, SNN, RIPK2, HERC6, CDH5, ADAMTS1, EIF2S3, GP1BA, TNFAIP1, CXCR3, FGD6, THBS1, ATP7A, ITGA10, KIF20A,
SLC13A4, FOSL2, ITGA2, FOCAD, ICAM2, ERN1, ATRIP, TGM2, UBAC1, PTGS2, WDR26, GATA2, PTX3, DOCK5, CSGALNACT2, PROCR, PPP3CC, LIPG, LAMC1, FOSL1, DGKZ, FBXO9, PLXDC1, RASD2, VCAM1,
TMEM204, TBXA2R, VCL, COX7A2, SCD5
